thioredoxin-dependent peroxiredoxin activity
Bos taurus, Gene Ontology annotations

Catalysis of the reaction: [thioredoxin]-dithiol + a hydroperoxide = [thioredoxin]-disulfide + an alcohol + H2O.

Identifier: GO:0140824
Parent terms: is a peroxiredoxin activity
Child terms with annotated genes: thioredoxin peroxidase activity (5)
Aspect: molecular function
Evidence codes: IEA electronic annotation; ISS sequence or structural similarity

Genes annotated directly: enables, IEA; ISS (5):
- PRDX1 (peroxiredoxin 1)
- PRDX2 (peroxiredoxin 2)
- PRDX3 (peroxiredoxin 3)
- PRDX4 (peroxiredoxin 4)
- PRDX5 (peroxiredoxin 5)
